Disease: hypogonadotropic hypogonadism 3 with or without anosmia
Species: Rattus norvegicus
Database: Alliance of Genome Resources disease annotations
Description: A hypogonadotropic hypogonadism that has material basis in heterozygous mutation in the PROKR2 gene on chromosome 20p12, sometimes in association with mutation in another gene.
Identifier: DOID:0090092
Synonyms: HH3; PROKR2-RELATED CONDITION; PROKR2-RELATED DISORDERS
Parent terms: is a autosomal dominant disease; is a Kallmann syndrome
Evidence codes: IEA electronic annotation

Associated genes (1):
- Prokr2 (prokineticin receptor 2): implicated via orthology, IEA based on PROKR2 (Hsa)
